regulation of exocytosis
Homo sapiens, Harmonizome dataset GO Biological Process Annotations 2023

Any process that modulates the frequency, rate or extent of exocytosis. (Gene Ontology, GO_0017157)

Link: http://amigo.geneontology.org/amigo/term/GO_0017157
Set type: biological process
Association: gene-biological process associations from curated gene annotations
Measurement: association by literature curation

Genes (55):
RAB9A, CADPS, IL1RAPL1, RAB21, SYT1, RALA, RAB5A, STXBP5L, RAB13, NSF, CHMP6, CHMP3, CPLX1, CPLANE2, WDR41, SNCA, CLASP1, RAB12, CPLX2, RIMS2, SEPTIN5, RAB8B, RAB3C, VAMP2, S100A10,
EXPH5, RAB3D, FGB, ANXA1, APEX1, RAB27A, FGG, TPCN2, RAB8A, RAB3B, RAB2B, UNC13D, LGI3, RAB33B, SEPTIN4, CLASP2, FGA, STXBP6, SMCR8, CADPS2, SYTL4, RAB26, ANXA2, SEPTIN2, RAB27B,
RAB3A, STX4, SEPTIN1, CFTR, STXBP5
